regulation of oligodendrocyte progenitor proliferation (GO:0070445)
Mus musculus, miEAA, GO Annotations indirect mature

microRNAs (4):
mmu-miR-17-5p mmu-miR-30e-5p mmu-miR-3572-3p mmu-miR-669b-5p
